ST-1535
Homo sapiens, Probes & Drugs

Targets (4):
- ADORA1 (adenosine A1 receptor): antagonist; biochemical pActivity 7.14; cellular pActivity 7.07
- ADORA2A (adenosine A2a receptor): antagonist; biochemical pActivity 8.18; cellular pActivity 7.97; drug target
- ADORA2B (adenosine A2b receptor): antagonist; biochemical pActivity 6.45; cellular pActivity 6.45
- ADORA3 (adenosine A3 receptor): antagonist; biochemical pActivity 6.0
